# bmp4induced

Organism: Homo sapiens
Source: Harmonizome dataset GeneRIF Biological Term Annotations
Set type: biological term
Association: gene-biological term associations from literature-supported statements describing functions of genes
Measurement: association by literature curation

Genes (7):
- SMAD4 (SMAD family member 4)
- SMAD5 (SMAD family member 5)
- MSX2 (msh homeobox 2)
- NANOG (Nanog homeobox)
- BMP4 (bone morphogenetic protein 4)
- SMAD1 (SMAD family member 1)
- SNAI2 (snail family transcriptional repressor 2)
